Organism: Homo sapiens
Source: GeneSigDB
Tissue: Breast
Study organism: Human
Platform: Custom cDNA Array
Source paper: PMID 15637295, Table61

Genes (24):
- PGK1 (phosphoglycerate kinase 1)
- KTN1 (kinectin 1)
- LAMC1 (laminin subunit gamma 1)
- PBX1 (PBX homeobox 1)
- TRIP12 (thyroid hormone receptor interactor 12)
- KYNU (kynureninase)
- PMP22 (peripheral myelin protein 22)
- PRKAR1A (protein kinase cAMP-dependent type I regulatory subunit alpha)
- ARF4 (ARF GTPase 4)
- EIF4E (eukaryotic translation initiation factor 4E)
- LAMB2 (laminin subunit beta 2)
- GATA3 (GATA binding protein 3)
- DHDH (dihydrodiol dehydrogenase)
- DPP6 (dipeptidyl peptidase like 6)
- NUCB2 (nucleobindin 2)
- NUMA1 (nuclear mitotic apparatus protein 1)
- VCAM1 (vascular cell adhesion molecule 1)
- THBS1 (thrombospondin 1)
- PPP1CC (protein phosphatase 1 catalytic subunit gamma)
- IDH3G (isocitrate dehydrogenase (NAD(+)) 3 non-catalytic subunit gamma)
- AIP (AHR interacting HSP90 co-chaperone)
- MAOA (monoamine oxidase A)
- KCNJ8 (potassium inwardly rectifying channel subfamily J member 8)
- TAGLN2 (transgelin 2)

Signature: Breast_Xu05_44genes_down_E2_control
TABLE 6. Examples of genes decreased by E2 in CON (untransfected) MCF-7 cells 1 Expression also decreased by E2 in the presence of pcDNA3.
